# metacarpus pre-cartilage condensation

Organism: Mus musculus
Source: Alliance of Genome Resources curated wild-type expression
Aspect: anatomical structure

Genes expressed here (13):
- Ptch1 (patched 1): (TS21, RNA in situ) PMID:24161848
- Tcf7l2 (transcription factor 7 like 2, T cell specific, HMG box): (TS21, RNA in situ) PMID:9784592
- Wnt5b (WNT family member 5B): (TS21, RNA in situ) PMID:19185060
- Col2a1 (collagen, type II, alpha 1): (TS21, RNA in situ) PMID:10631181
- Ihh (Indian hedgehog): (TS21, RNA in situ) PMID:24161848; (TS21, RNA in situ) PMID:11118883
- Sox9 (SRY (sex determining region Y)-box 9): (TS21, RNA in situ) PMID:21038449
- Cpxm1 (carboxypeptidase X, M14 family member 1): (TS21, RNA in situ) PMID:10073577
- Extl1 (exostosin-like glycosyltransferase 1): (TS21, RNA in situ) PMID:10878610
- Runx2 (runt related transcription factor 2): (TS21, RNA in situ) PMID:11969258
- Wnt5a (WNT family member 5A): (TS21, RNA in situ) PMID:24161848; (TS21, immunohistochemistry) PMID:24161848
- Gli1 (GLI-Kruppel family member GLI1): (TS21, RNA in situ) PMID:11118883
- Stc1 (stanniocalcin 1): (TS21, RNA in situ) PMID:11691643
- Runx3 (runt related transcription factor 3): (TS21, RNA in situ) PMID:11969258

Identifier: EMAPA:32850
Parent terms: is a forelimb digit pre-cartilage condensation; part of forelimb digit
Child terms with annotated genes: forelimb digit 1 metacarpus pre-cartilage condensation (1); forelimb digit 2 metacarpus pre-cartilage condensation (2); forelimb digit 3 metacarpus pre-cartilage condensation (2); forelimb digit 4 metacarpus pre-cartilage condensation (2); forelimb digit 5 metacarpus pre-cartilage condensation (1)
